BRCA1 (BRCA1 DNA repair associated) (part 3 of 4)
Homo sapiens, TFLink, small- and large-scale evidence

Targets, continued:
MTRFR, MTRNR2L1, MTRR, MTSS1, MTSS2, MTTP, MTURN, MTX1, MTX2, MTX3, MUC1, MUC3A, MUL1, MUS81, MUTYH, MVB12A, MVB12B, MVD, MVK, MX1, MXD1, MXD3, MXD4, MXI1, MYADM,
MYB, MYBBP1A, MYBL1, MYBL2, MYBPC2, MYC, MYCBP, MYCBP2, MYCBPAP, MYCL, MYD88, MYDGF, MYEF2, MYEOV, MYG1, MYH10, MYH9, MYL11, MYL12A, MYL12B, MYL5, MYL6, MYL6B, MYLIP, MYLK,
MYNN, MYO10, MYO15B, MYO16, MYO18A, MYO18B, MYO19, MYO1B, MYO1C, MYO1D, MYO1E, MYO5A, MYO5B, MYO6, MYO9A, MYO9B, MYOF, MYOM2, MYOM3, MYPN, MYPOP, MYRF, MYSM1, MYT1, MYZAP,
MZB1, MZF1, MZT1, MZT2A, MZT2B, N4BP1, N4BP2, N4BP2L2, NAA10, NAA15, NAA16, NAA20, NAA25, NAA30, NAA35, NAA38, NAA40, NAA50, NAA60, NAA80, NAALADL2, NAB2, NABP1, NABP2, NACA,
NACC1, NACC2, NADK, NADK2, NADSYN1, NAE1, NAF1, NAGA, NAGK, NAGLU, NAGPA, NAGS, NAIF1, NALF1, NAMPT, NANOS1, NANOS3, NANP, NANS, NAP1L1, NAP1L3, NAP1L4, NAPA, NAPB, NAPEPLD,
NAPG, NAPRT, NARF, NARS1, NARS2, NASP, NAT10, NAT14, NAT9, NATD1, NAV2, NAV3, NAXD, NAXE, NBAS, NBDY, NBEA, NBEAL1, NBEAL2, NBL1, NBN, NBPF1, NBPF11, NBPF12, NBPF15,
NBPF19, NBPF26, NBPF3, NBR1, NCAM2, NCAN, NCAPD2, NCAPD3, NCAPG, NCAPG2, NCAPH, NCAPH2, NCBP1, NCBP2, NCBP2AS2, NCBP2L, NCBP3, NCDN, NCEH1, NCK1, NCK2, NCKAP1, NCKAP5L, NCKIPSD, NCLN,
NCOA1, NCOA2, NCOA3, NCOA4, NCOA5, NCOA6, NCOA7, NCOR1, NCOR2, NCR3LG1, NCS1, NCSTN, NDC1, NDC80, NDE1, NDEL1, NDFIP1, NDFIP2, NDN, NDNF, NDOR1, NDRG1, NDRG2, NDRG3, NDRG4,
NDST1, NDST2, NDST3, NDUFA1, NDUFA10, NDUFA11, NDUFA12, NDUFA13, NDUFA2, NDUFA3, NDUFA5, NDUFA6, NDUFA7, NDUFA8, NDUFA9, NDUFAB1, NDUFAF1, NDUFAF2, NDUFAF3, NDUFAF4, NDUFAF5, NDUFAF6, NDUFAF7, NDUFAF8, NDUFB1,
NDUFB10, NDUFB11, NDUFB2, NDUFB3, NDUFB4, NDUFB5, NDUFB6, NDUFB7, NDUFB8, NDUFB9, NDUFC1, NDUFC2, NDUFC2-KCTD14, NDUFS1, NDUFS2, NDUFS3, NDUFS4, NDUFS5, NDUFS6, NDUFS7, NDUFS8, NDUFV1, NDUFV2, NDUFV3, NECAB3,
NECAP1, NECAP2, NECTIN2, NECTIN3, NECTIN4, NEDD1, NEDD4, NEDD8, NEDD8-MDP1, NEFM, NEGR1, NEIL2, NEIL3, NEK1, NEK10, NEK11, NEK2, NEK3, NEK4, NEK6, NEK7, NEK8, NEK9, NELFA, NELFB,
NELFCD, NELFE, NEMF, NEMP1, NEMP2, NENF, NEO1, NET1, NETO2, NEU1, NEU3, NEU4, NEURL1B, NEURL2, NEURL3, NEURL4, NEUROD1, NEXN, NF1, NF2, NFAT5, NFATC2, NFATC2IP, NFATC3, NFATC4,
NFE2, NFE2L1, NFE2L2, NFIA, NFIB, NFIC, NFIL3, NFIX, NFKB1, NFKB2, NFKBIA, NFKBIB, NFKBID, NFKBIE, NFKBIL1, NFKBIZ, NFRKB, NFS1, NFU1, NFX1, NFXL1, NFYA, NFYB, NFYC, NGDN,
NGEF, NGFR, NGLY1, NGRN, NHEJ1, NHERF2, NHLRC1, NHLRC2, NHLRC3, NHP2, NHS, NHSL2, NHSL3, NIBAN2, NICN1, NICOL1, NID1, NIF3L1, NIFK, NIN, NINJ1, NINJ2, NINL, NIP7, NIPA1,
NIPA2, NIPAL2, NIPAL3, NIPBL, NIPSNAP2, NISCH, NIT1, NIT2, NKAIN4, NKAP, NKAPD1, NKIRAS1, NKIRAS2, NKPD1, NKRF, NKTR, NKX2-5, NKX3-1, NKX6-1, NLE1, NLGN1, NLGN2, NLK, NLN, NLRC5,
NLRP1, NLRP12, NLRP14, NLRP3, NLRX1, NMB, NMD3, NME1, NME2, NME3, NME5, NME6, NME7, NMNAT1, NMNAT2, NMRAL1, NMRK1, NMT1, NMT2, NNMT, NNT, NOA1, NOAZFP, NOB1, NOC2L,
NOC3L, NOC4L, NOCT, NOD1, NOD2, NOG, NOL10, NOL11, NOL12, NOL3, NOL4, NOL4L, NOL6, NOL7, NOL8, NOL9, NOLC1, NOM1, NOMO1, NONO, NOP10, NOP14, NOP16, NOP2, NOP53,
NOP56, NOP58, NOP9, NOPCHAP1, NOSIP, NOTCH1, NOTCH2, NOTCH2NLA, NOTUM, NOVA1, NOX4, NOX5, NOXA1, NOXO1, NPAS1, NPAS2, NPAT, NPB, NPC1, NPC2, NPFFR2, NPHP1, NPHP3, NPHP4, NPIPB2,
NPL, NPLOC4, NPM1, NPM3, NPR1, NPR3, NPRL2, NPRL3, NPTN, NPTXR, NPW, NQO1, NQO2, NR0B2, NR1D1, NR1D2, NR1H2, NR1H3, NR2C1, NR2C2, NR2C2AP, NR2F1, NR2F2, NR2F6, NR3C1,
NR3C2, NR4A1, NR4A2, NR4A3, NR6A1, NRARP, NRAS, NRBF2, NRBP1, NRBP2, NRDC, NRDE2, NREP, NRF1, NRG1, NRG2, NRGN, NRL, NRM, NRN1, NRN1L, NRP1, NRP2, NRSN2, NRXN2,
NSA2, NSD1, NSD2, NSD3, NSDHL, NSFL1C, NSG2, NSL1, NSMAF, NSMCE1, NSMCE2, NSMCE3, NSMCE4A, NSMF, NSRP1, NSUN2, NSUN3, NSUN4, NSUN5, NSUN6, NSUN7, NT5C, NT5C3A, NT5C3B, NT5DC1,
NT5DC2, NT5DC3, NT5M, NTAN1, NTAQ1, NTF3, NTHL1, NTMT1, NTNG2, NTPCR, NTRK1, NTRK2, NUAK2, NUB1, NUBP1, NUBP2, NUBPL, NUCB1, NUCB2, NUCKS1, NUCLEOLIN, NUDC, NUDCD1, NUDCD2, NUDCD3,
NUDT1, NUDT11, NUDT13, NUDT14, NUDT15, NUDT16, NUDT16L1, NUDT17, NUDT18, NUDT19, NUDT2, NUDT21, NUDT22, NUDT3, NUDT4, NUDT4B, NUDT5, NUDT6, NUDT7, NUDT8, NUDT9, NUF2, NUFIP1, NUFIP2, NUMA1,
NUMB, NUMBL, NUP107, NUP133, NUP153, NUP155, NUP160, NUP188, NUP205, NUP210, NUP210L, NUP214, NUP35, NUP37, NUP42, NUP43, NUP50, NUP54, NUP58, NUP62, NUP85, NUP88, NUP93, NUP98, NUPR1,
NUS1, NUSAP1, NUTF2, NUTM1, NVL, NWD1, NXF1, NXN, NXNL2, NXPE3, NXT1, NXT2, NYAP1, OAF, OARD1, OAS1, OAS3, OASL, OAT, OAZ1, OAZ2, OAZ3, OBI1, OBSCN, OBSCN-AS1,
OBSL1, OCEL1, OCIAD1, OCLN, ODAD1, ODAD2, ODAD3, ODAD4, ODAPH, ODC1, ODF2, ODF2L, ODR4, OFD1, OGA, OGDH, OGDHL, OGFOD1, OGFOD2, OGFOD3, OGFR, OGFRL1, OGG1, OGT, OIP5,
OLA1, OLFM1, OLFM2, OLFML2B, OMA1, ONECUT1, OOSP3, OPA1, OPA3, OPHN1, OPLAH, OPN3, OPRD1, OPRL1, OPTN, OR2T33, OR51B5, ORAI1, ORAI2, ORC1, ORC2, ORC3, ORC4, ORC5, ORC6,
ORMDL1, ORMDL2, ORMDL3, OS9, OSBP, OSBP2, OSBPL11, OSBPL1A, OSBPL2, OSBPL3, OSBPL5, OSBPL6, OSBPL7, OSBPL8, OSBPL9, OSCAR, OSCP1, OSER1, OSGEP, OSGEPL1, OSGIN1, OSGIN2, OSMR, OSR2, OST4,
OSTC, OSTF1, OSTM1, OTOP2, OTUB1, OTUD1, OTUD3, OTUD4, OTUD5, OTUD6B, OTUD7B, OTULIN, OTULINL, OTX1, OVCA2, OXA1L, OXCT1, OXLD1, OXNAD1, OXR1, OXSM, OXSR1, OXTR, P2RX4, P2RX5,
P2RX6, P2RX7, P2RY6, P3H1, P3H2, P3H3, P3H4, P4HA1, P4HA2, P4HB, P4HTM, PA2G4, PAAF1, PAAT, PABIR1, PABIR2, PABIR3, PABPC1, PABPC1L, PABPC4, PABPN1, PACC1, PACRG, PACRGL, PACS1,
PACS2, PACSIN2, PACSIN3, PADI1, PADI4, PAF1, PAFAH1B1, PAFAH1B2, PAFAH1B3, PAFAH2, PAG1, PAGE2, PAGE2B, PAGR1, PAICS, PAIP1, PAIP2, PAK1, PAK1IP1, PAK2, PALB2, PALLD, PALM, PALM2AKAP2, PALM3,
PALS1, PALS2, PAM, PAM16, PAN2, PAN3, PANK1, PANK2, PANK3, PANK4, PANX1, PAPLN, PAPOLA, PAPOLG, PAPSS1, PAPSS2, PAQR3, PAQR4, PAQR8, PAQR9, PARD3, PARD6A, PARD6B, PARG, PARK7,
PARL, PARN, PARP1, PARP10, PARP12, PARP14, PARP16, PARP2, PARP3, PARP4, PARP6, PARP8, PARP9, PARPBP, PARS2, PARVB, PASK, PATL1, PATL2, PATZ1, PAWR, PAX6, PAX8, PAXBP1, PAXIP1,
PAXX, PBDC1, PBK, PBRM1, PBX1, PBX3, PBX4, PC, PCBD1, PCBD2, PCBP1, PCBP2, PCBP3, PCBP4, PCCA, PCCB, PCDH1, PCDH10, PCDH18, PCDH7, PCDH9, PCDHA11, PCDHAC1, PCDHGC3, PCED1A,
PCED1B, PCF11, PCGF1, PCGF2, PCGF3, PCGF5, PCGF6, PCID2, PCIF1, PCK2, PCLAF, PCLO, PCM1, PCMT1, PCMTD1, PCMTD2, PCNA, PCNP, PCNT, PCNX3, PCNX4, PCOLCE, PCOLCE2, PCSK1N, PCSK4,
PCSK6, PCSK7, PCSK9, PCTP, PCYOX1, PCYOX1L, PCYT1A, PCYT2, PDAP1, PDCD10, PDCD11, PDCD1LG2, PDCD2, PDCD2L, PDCD4, PDCD5, PDCD6, PDCD6IP, PDCD7, PDCL, PDCL2, PDCL3, PDE10A, PDE11A, PDE12,
PDE1A, PDE2A, PDE3B, PDE4A, PDE4B, PDE4C, PDE4D, PDE4DIP, PDE5A, PDE6D, PDE7A, PDE7B, PDE8A, PDF, PDGFA, PDGFB, PDGFC, PDGFD, PDGFRA, PDGFRB, PDHA1, PDHB, PDHX, PDIA3, PDIA4,
PDIA5, PDIA6, PDIK1L, PDK1, PDK2, PDK3, PDK4, PDLIM1, PDLIM2, PDLIM4, PDLIM5, PDLIM7, PDP1, PDP2, PDPK1, PDPR, PDRG1, PDS5A, PDS5B, PDSS1, PDSS2, PDXDC1, PDXK, PDXP, PDZD11,
PDZD2, PDZD7, PDZD8, PDZD9, PDZK1, PEAK1, PEBP1, PEBP4, PEDS1, PEDS1-UBE2V1, PEF1, PEG10, PELI1, PELI3, PELP1, PEMT, PENK, PEPD, PER1, PER2, PER3, PERP, PES1, PET100, PET117,
PEX1, PEX10, PEX11A, PEX11B, PEX11G, PEX12, PEX13, PEX14, PEX16, PEX19, PEX2, PEX26, PEX3, PEX39, PEX5, PEX6, PEX7, PFAS, PFDN1, PFDN2, PFDN4, PFDN5, PFDN6, PFKFB1, PFKFB2,
PFKFB3, PFKFB4, PFKL, PFKM, PFKP, PFN1, PFN2, PFN3, PFN4, PGAM1, PGAM5, PGAP1, PGAP2, PGAP3, PGAP4, PGAP6, PGBD1, PGBD2, PGBD3, PGBD4, PGD, PGF, PGGHG, PGGT1B, PGK1,
PGLS, PGM1, PGM2, PGM2L1, PGM3, PGP, PGPEP1, PGRMC2, PGS1, PHACTR2, PHACTR4, PHAF1, PHAX, PHB1, PHB2, PHC2, PHC3, PHETA1, PHF1, PHF10, PHF12, PHF13, PHF14, PHF19, PHF20,
PHF20L1, PHF21A, PHF21B, PHF23, PHF3, PHF5A, PHF6, PHF7, PHF8, PHGDH, PHIP, PHKA1, PHKA2, PHKB, PHKG1, PHKG2, PHLDA1, PHLDA2, PHLDA3, PHLDB1, PHLDB2, PHLPP1, PHOSPHO2, PHPT1, PHRF1,
PHTF1, PHTF2, PHYH, PHYHIP, PHYKPL, PI3, PI4K2A, PI4K2B, PI4KA, PI4KB, PIANP, PIAS1, PIAS2, PIAS3, PIAS4, PIBF1, PICALM, PICK1, PID1, PIDD1, PIERCE1, PIERCE2, PIEZO1, PIEZO2, PIF1,
PIGA, PIGB, PIGBOS1, PIGC, PIGF, PIGG, PIGH, PIGK, PIGL, PIGM, PIGN, PIGO, PIGP, PIGQ, PIGS, PIGT, PIGU, PIGV, PIGW, PIGX, PIGY, PIGZ, PIH1D1, PIH1D2, PIK3C2A,
PIK3C2B, PIK3C3, PIK3CA, PIK3CB, PIK3IP1, PIK3R1, PIK3R2, PIK3R3, PIK3R4, PIKFYVE, PILRB, PIM1, PIM3, PIMREG, PIN1, PIN4, PINK1, PINLYP, PINX1, PIP4K2A, PIP4K2B, PIP4K2C, PIP4P1, PIP4P2, PIP5K1A,
PIP5K1C, PIP5KL1, PIPOX, PIR, PISD, PITHD1, PITPNA, PITPNB, PITPNC1, PITPNM1, PITPNM2, PITPNM3, PITRM1, PITX1, PITX2, PIWIL2, PIWIL4, PJA2, PJVK, PKD1, PKD2L2, PKIA, PKIB, PKIG, PKM,
PKMYT1, PKN1, PKN2, PKN3, PKNOX1, PKP3, PKP4, PLA2G12A, PLA2G15, PLA2G4C, PLA2G6, PLAA, PLAAT1, PLAAT3, PLAC8, PLAG1, PLAGL2, PLAT, PLAU, PLAUR, PLBD2, PLCB1, PLCB3, PLCB4, PLCD1,
PLCD3, PLCG1, PLCG2, PLCH1, PLCL2, PLCXD2, PLD1, PLD2, PLD3, PLD6, PLEC, PLEKHA1, PLEKHA3, PLEKHA5, PLEKHA7, PLEKHA8, PLEKHB2, PLEKHF2, PLEKHG2, PLEKHG3, PLEKHG4, PLEKHG4B, PLEKHG5, PLEKHH1, PLEKHH3,
PLEKHJ1, PLEKHM2, PLEKHM3, PLEKHO1, PLGRKT, PLK1, PLK2, PLK3, PLK4, PLK5, PLOD1, PLOD2, PLOD3, PLP2, PLPBP, PLPP1, PLPP4, PLPP5, PLPP6, PLPPR1, PLPPR2, PLPPR3, PLRG1, PLS1, PLS3,
PLSCR1, PLSCR3, PLSCR4, PLTP, PLXDC1, PLXNA2, PLXNA3, PLXNB1, PLXNB2, PLXNB3, PM20D2, PMAIP1, PMEL, PMEPA1, PMF1, PMM2, PMP22, PMPCA, PMPCB, PMS1, PMS2, PMVK, PNCK, PNISR, PNKD,
PNKP, PNMA1, PNMA8A, PNMA8B, PNN, PNO1, PNP, PNPLA3, PNPLA4, PNPLA6, PNPLA7, PNPLA8, PNPO, PNPT1, PNRC1, PNRC2, POC1A, POC1B, POC1B-GALNT4, PODN, PODNL1, PODXL, POFUT1, POFUT2, POFUT3,
POFUT4, POGK, POGLUT1, POGLUT2, POGLUT3, POGZ, POLA1, POLA2, POLB, POLD1, POLD2, POLD3, POLD4, POLDIP2, POLDIP3, POLE, POLE2, POLE3, POLE4, POLG, POLG2, POLH, POLI, POLK, POLL,
POLM, POLN, POLQ, POLR1A, POLR1B, POLR1C, POLR1D, POLR1E, POLR1F, POLR1G, POLR1H, POLR2A, POLR2B, POLR2C, POLR2D, POLR2E, POLR2F, POLR2G, POLR2H, POLR2I, POLR2J, POLR2J2, POLR2J3, POLR2K, POLR2L,
POLR2M, POLR3A, POLR3B, POLR3C, POLR3D, POLR3E, POLR3F, POLR3G, POLR3GL, POLR3H, POLR3K, POLRMT, POM121, POM121C, POM121L2, POMGNT1, POMGNT2, POMK, POMP, POMT1, POMT2, PON2, POP1, POP4, POP5,
POP7, POPDC3, POR, PORCN, POT1, POU2AF3, POU2F1, POU2F2, POU2F3, POU4F1, POU6F1, PPA1, PPA2, PPAN, PPARA, PPARD, PPARGC1A, PPARGC1B, PPAT, PPCDC, PPCS, PPDPF, PPEF1, PPFIA1, PPFIA3,
PPFIA4, PPFIBP1, PPFIBP2, PPHLN1, PPIA, PPIB, PPIC, PPID, PPIE, PPIF, PPIG, PPIH, PPIL1, PPIL2, PPIL3, PPIL4, PPIL6, PPIP5K2, PPM1A, PPM1B, PPM1D, PPM1F, PPM1G, PPM1H, PPM1J,
PPM1K, PPM1L, PPME1, PPOX, PPP1CA, PPP1CB, PPP1CC, PPP1R10, PPP1R11, PPP1R12A, PPP1R12B, PPP1R12C, PPP1R13L, PPP1R14B, PPP1R15A, PPP1R15B, PPP1R16A, PPP1R18, PPP1R2, PPP1R21, PPP1R26, PPP1R35, PPP1R37, PPP1R3B, PPP1R3C,
PPP1R3D, PPP1R3E, PPP1R3F, PPP1R42, PPP1R7, PPP1R8, PPP1R9A, PPP1R9B, PPP2CA, PPP2CB, PPP2R1A, PPP2R1B, PPP2R2A, PPP2R2D, PPP2R3A, PPP2R3B, PPP2R3C, PPP2R5A, PPP2R5B, PPP2R5C, PPP2R5D, PPP2R5E, PPP3CA, PPP3CB, PPP3CC,
PPP3R1, PPP4C, PPP4R1, PPP4R2, PPP4R3A, PPP4R3B, PPP4R4, PPP5C, PPP5D1P, PPP6C, PPP6R1, PPP6R2, PPP6R3, PPRC1, PPT1, PPT2, PPTC7, PPWD1, PQBP1, PRADC1, PRAF2, PRAG1, PRAME, PRC1, PRCC,
PRCD, PRCP, PRDM1, PRDM10, PRDM11, PRDM15, PRDM2, PRDM4, PRDM8, PRDX1, PRDX2, PRDX3, PRDX4, PRDX5, PRDX6, PREB, PRELID1, PRELID2, PRELID3A, PRELID3B, PREP, PREPL, PREX1, PRH1, PRICKLE1,
PRICKLE4, PRIM1, PRIM2, PRIMPOL, PRKAA1, PRKAB1, PRKAB2, PRKACA, PRKACB, PRKAG1, PRKAG2, PRKAR1A, PRKAR1B, PRKAR2A, PRKAR2B, PRKCA, PRKCE, PRKCG, PRKCH, PRKCI, PRKCSH, PRKCZ, PRKD1, PRKD2, PRKD3,
PRKDC, PRKN, PRKRA, PRKRIP1, PRKX, PRLH, PRMT1, PRMT2, PRMT2IP, PRMT3, PRMT5, PRMT6, PRMT7, PRMT9, PRND, PRNP, PROCA1, PROCR, PROKR1, PROM1, PROP1, PRORP, PROS1, PROSER1, PROSER2,
PROSER3, PRP4K, PRPF18, PRPF19, PRPF3, PRPF31, PRPF38A, PRPF38B, PRPF39, PRPF4, PRPF40A, PRPF40B, PRPF6, PRPF8, PRPS1, PRPS2, PRPSAP1, PRPSAP2, PRR11, PRR12, PRR14, PRR14L, PRR16, PRR29, PRR3,
PRR34, PRR4, PRR5L, PRR7, PRRC1, PRRC2A, PRRC2B, PRRC2C, PRRG2, PRRT1, PRRT2, PRSS12, PRSS16, PRSS23, PRSS27, PRSS51, PRSS8, PRTFDC1, PRTG, PRUNE1, PRUNE2, PRXL2A, PRXL2B, PRXL2C, PSAP,
PSAT1, PSCA, PSD, PSD3, PSEN1, PSENEN, PSG4, PSG6, PSIP1, PSKH1, PSMA1, PSMA2, PSMA3, PSMA4, PSMA5, PSMA6, PSMA7, PSMB1, PSMB10, PSMB2, PSMB3, PSMB4, PSMB5, PSMB6, PSMB7,
PSMB8, PSMB9, PSMC1, PSMC2, PSMC3, PSMC3IP, PSMC4, PSMC5, PSMD1, PSMD10, PSMD11, PSMD12, PSMD13, PSMD14, PSMD2, PSMD3, PSMD4, PSMD5, PSMD6, PSMD7, PSMD8, PSMD9, PSME1, PSME2, PSME3,
PSME3IP1, PSME4, PSMF1, PSMG1, PSMG2, PSMG3, PSMG4, PSPC1, PSPH, PSRC1, PSTK, PTAR1, PTBP1, PTBP2, PTBP3, PTCD1, PTCD2, PTCD3, PTCH1, PTDSS1, PTDSS2, PTEN, PTER, PTGDS, PTGER2,
PTGER4, PTGES2, PTGES3, PTGES3L, PTGFR, PTGR2, PTGR3, PTGS2, PTK2, PTK2B, PTK6, PTK7, PTMA, PTMS, PTOV1, PTP4A1, PTP4A2, PTPA, PTPDC1, PTPMT1, PTPN1, PTPN11, PTPN12, PTPN13, PTPN14,
PTPN18, PTPN2, PTPN21, PTPN22, PTPN23, PTPN4, PTPN6, PTPN9, PTPRA, PTPRCAP, PTPRE, PTPRF, PTPRG, PTPRH, PTPRJ, PTPRK, PTPRM, PTPRO, PTPRS, PTPRU, PTPRZ1, PTRH1, PTRH2, PTRHD1, PTS,
PTTG1, PTTG1IP, PUDP, PUF60, PUM1, PUM2, PUM3, PURA, PURB, PURG, PUS1, PUS10, PUS3, PUS7, PUS7L, PUSL1, PVALEF, PVR, PWP1, PWP2, PWWP2A, PWWP2B, PWWP3A, PXDN, PXK,
PXMP2, PXMP4, PXN, PXT1, PXYLP1, PYCR1, PYCR2, PYCR3, PYGB, PYGL, PYGO1, PYGO2, PYROXD1, PYROXD2, PYURF, PYY, QARS1, QDPR, QKI, QNG1, QPCTL, QRICH1, QRSL1, QSER1, QSOX1,
QSOX2, QTGAL, QTMAN, QTRT1, QTRT2, R3HCC1, R3HCC1L, R3HDM1, R3HDM2, R3HDM4, RAB10, RAB11A, RAB11B, RAB11FIP1, RAB11FIP2, RAB11FIP3, RAB11FIP5, RAB12, RAB13, RAB14, RAB15, RAB18, RAB1A, RAB1B, RAB21,
RAB22A, RAB23, RAB24, RAB25, RAB26, RAB27A, RAB27B, RAB28, RAB29, RAB2A, RAB2B, RAB30, RAB33B, RAB34, RAB35, RAB3A, RAB3C, RAB3D, RAB3GAP2, RAB3IL1, RAB40B, RAB40C, RAB4A, RAB4B, RAB5A,
RAB5B, RAB5C, RAB5IF, RAB6A, RAB6B, RAB7A, RAB7B, RAB8A, RAB8B, RABAC1, RABEP1, RABEP2, RABEPK, RABGAP1, RABGAP1L, RABGEF1, RABGGTA, RABGGTB, RABIF, RABL2A, RABL2B, RABL3, RABL6, RAC1, RAC2,
RAC3, RACGAP1, RACK1, RAD1, RAD17, RAD18, RAD21, RAD21L1, RAD23A, RAD23B, RAD50, RAD51, RAD51AP1, RAD51C, RAD51D, RAD52, RAD54B, RAD54L, RAD9A, RAD9B, RADIL, RADX, RAE1, RAET1G, RAF1,
RAG1, RAI1, RAI14, RALA, RALB, RALBP1, RALGAPA1, RALGAPA2, RALGAPB, RALGDS, RALGPS1, RALY, RAMAC, RAMP1, RAN, RANBP1, RANBP10, RANBP17, RANBP2, RANBP3, RANBP6, RANBP9, RANGAP1, RANGRF, RAP1B,
RAP1GDS1, RAP2A, RAP2B, RAP2C, RAPGEF1, RAPGEF3, RAPGEF5, RAPGEF6, RAPH1, RARA, RARB, RARG, RARS1, RARS2, RASA1, RASA2, RASAL1, RASAL2, RASD1, RASD2, RASGEF1B, RASGEF1C, RASGRF1, RASGRP1, RASGRP2,
RASGRP3, RASIP1, RASL11A, RASSF1, RASSF3, RASSF4, RASSF5, RASSF6, RASSF8, RASSF9, RAVER1, RB1, RB1CC1, RBAK, RBAK-RBAKDN, RBBP4, RBBP5, RBBP6, RBBP7, RBBP8, RBBP9, RBFA, RBFOX2, RBFOX3, RBIS,
RBKS, RBL1, RBL2, RBM10, RBM12, RBM12B, RBM14, RBM15, RBM15B, RBM17, RBM18, RBM19, RBM22, RBM23, RBM25, RBM26, RBM27, RBM28, RBM3, RBM33, RBM34, RBM38, RBM39, RBM4, RBM41,
RBM42, RBM43, RBM45, RBM47, RBM48, RBM4B, RBM5, RBM6, RBM7, RBM8A, RBMS1, RBMX, RBMX2, RBMXL1, RBP5, RBPJ, RBPMS, RBSN, RBX1, RC3H1, RC3H2, RCAN1, RCAN3, RCBTB1, RCBTB2,
RCC1, RCC2, RCCD1, RCE1, RCHY1, RCL1, RCN1, RCN2, RCOR1, RCOR2, RCOR3, RDH10, RDH11, RDH13, RDH14, RDH5, RDM1, RDX, RECQL, RECQL4, RECQL5, REEP3, REEP4, REEP5, REEP6,
REL, RELA, RELB, RELCH, RELL1, RELL2, RELT, REPIN1, REPS1, REPS2, RER1, RERE, RERG, RESF1, REST, RETREG2, RETREG3, RETSAT, REV1, REV3L, REX1BD, REXO1, REXO2, REXO4, REXO5,
RFC1, RFC2, RFC3, RFC4, RFC5, RFESD, RFFL, RFK, RFLNA, RFNG, RFT1, RFTN1, RFWD3, RFX1, RFX2, RFX3, RFX5, RFX7, RFXANK, RFXAP, RGL1, RGL2, RGMB, RGP1, RGPD8,
RGS10, RGS12, RGS14, RGS16, RGS17, RGS19, RGS2, RGS20, RGS3, RGS4, RGS5, RGS6, RGS9, RGS9BP, RHBDD1, RHBDD2, RHBDD3, RHBDF1, RHBDF2, RHCE, RHCG, RHEB, RHEBL1, RHNO1, RHOA,
RHOB, RHOBTB1, RHOBTB2, RHOBTB3, RHOC, RHOD, RHOF, RHOG, RHOQ, RHOT1, RHOT2, RHOV, RHPN1, RHPN2, RIBC1, RIBC2, RIC1, RIC8A, RIC8B, RICTOR, RIDA, RIF1, RIGI, RIIAD1, RILP,
RILPL1, RILPL2, RIMKLB, RIMOC1, RIMS2, RIMS4, RIN1, RIN3, RING1, RINL, RINT1, RIOK1, RIOK2, RIOK3, RIOX1, RIOX2, RIPK1, RIPK2, RIPK4, RIPOR1, RIPOR3, RIT1, RITA1, RLF, RLIG1,
RLIM, RMC1, RMDN1, RMDN2, RMDN3, RMI1, RMI2, RMND1, RMND5A, RMND5B, RMP64, RNASE11, RNASE4, RNASEH1, RNASEH2A, RNASEH2B, RNASEH2C, RNASEK, RNASEK-C17orf49, RNASEL, RNASET2, RND2, RND3, RNF10, RNF103,
RNF11, RNF111, RNF113A, RNF114, RNF115, RNF121, RNF123, RNF126, RNF13, RNF130, RNF135, RNF138, RNF139, RNF14, RNF141, RNF144A, RNF144B, RNF145, RNF146, RNF149, RNF150, RNF151, RNF157, RNF166, RNF167,
RNF168, RNF169, RNF170, RNF180, RNF181, RNF182, RNF185, RNF187, RNF19A, RNF19B, RNF2, RNF20, RNF208, RNF212, RNF213, RNF214, RNF215, RNF216, RNF217, RNF220, RNF225, RNF227, RNF24, RNF25, RNF26,
RNF31, RNF32, RNF34, RNF38, RNF39, RNF4, RNF40, RNF41, RNF43, RNF44, RNF5, RNF6, RNF7, RNF8, RNFT1, RNFT2, RNGTT, RNH1, RNMT, RNPC3, RNPEP, RNPEPL1, RNPS1, RO60, ROBO1,
ROBO3, ROCK1, ROCK2, ROGDI, ROM1, ROMO1, ROPN1L, ROR1, RORC, RP2, RP9, RPA1, RPA2, RPA3, RPAIN, RPAP1, RPAP2, RPAP3, RPE, RPF1, RPF2, RPGR, RPGRIP1L, RPH3AL, RPIA,
RPL10, RPL10A, RPL11, RPL12, RPL13, RPL13A, RPL14, RPL15, RPL17, RPL17-C18orf32, RPL18, RPL18A, RPL19, RPL21, RPL22, RPL22L1, RPL23, RPL23A, RPL24, RPL26, RPL26L1, RPL27, RPL27A, RPL28, RPL29,
RPL3, RPL30, RPL31, RPL32, RPL34, RPL35, RPL35A, RPL36, RPL36A, RPL36A-HNRNPH2, RPL36AL, RPL37, RPL37A, RPL38, RPL39, RPL39L, RPL3L, RPL4, RPL41, RPL5, RPL6, RPL7, RPL7A, RPL7L1, RPL8,
RPL9, RPLP0, RPLP1, RPLP2, RPN1, RPN2, RPP14, RPP21, RPP25L, RPP30, RPP38, RPP40, RPRD1A, RPRD1B, RPRD2, RPRM, RPS10, RPS10-NUDT3, RPS11, RPS12, RPS13, RPS14, RPS15, RPS15A, RPS16,
RPS17, RPS18, RPS19, RPS19BP1, RPS2, RPS20, RPS21, RPS23, RPS24, RPS25, RPS26, RPS27, RPS27A, RPS27L, RPS28, RPS29, RPS3, RPS3A, RPS4X, RPS5, RPS6, RPS6KA1, RPS6KA3, RPS6KA4, RPS6KA5,
RPS6KA6, RPS6KB1, RPS6KB2, RPS6KC1, RPS7, RPS8, RPS9, RPSA, RPTOR, RPUSD1, RPUSD2, RPUSD3, RPUSD4, RRAGA, RRAGB, RRAGC, RRAS, RRAS2, RRBP1, RRM1, RRM2, RRM2B, RRN3, RRP1, RRP12,
RRP15, RRP1B, RRP36, RRP7A, RRP8, RRP9, RRS1, RSAD1, RSBN1, RSBN1L, RSF1, RSL1D1, RSL24D1, RSPH1, RSPH14, RSPH3, RSPH6A, RSPO2, RSPRY1, RSRC1, RSRC2, RSRP1, RSU1, RTBDN, RTCA,
RTCB, RTEL1, RTEL1-TNFRSF6B, RTF1, RTF2, RTKN, RTKN2, RTL10, RTL8A, RTL8B, RTL8C, RTN1, RTN3, RTN4, RTN4IP1, RTN4R, RTN4RL1, RTRAF, RTTN, RUBCN, RUFY1, RUFY2, RUFY3, RUFY4, RUMY1,
RUNDC1, RUNDC3A, RUNX1, RUNX1T1, RUNX2, RUSC1, RUSC2, RUSF1, RUVBL1, RUVBL2, RWDD1, RWDD2A, RWDD2B, RWDD3, RWDD4, RXFP1, RXRA, RXRB, RXYLT1, RYBP, RYK, S100A1, S100A10, S100A11, S100A12,
S100A13, S100A14, S100A16, S100A2, S100A3, S100A4, S100A6, S100A8, S100P, S100PBP, S1PR1, S1PR2, S1PR5, SAA2, SAA2-SAA4, SAAL1, SACK1A, SACK1D, SACK1G, SACK1H, SACM1L, SACS, SAE1, SAFB, SAFB2,
SALL4, SAMD10, SAMD11, SAMD13, SAMD14, SAMD15, SAMD3, SAMD4A, SAMD4B, SAMD5, SAMD8, SAMHD1, SAMM50, SAMTOR, SANBR, SAP130, SAP18, SAP30, SAP30BP, SAP30L, SAPCD2, SAR1A, SAR1B, SARAF, SARDH,
SARM1, SARNP, SARS1, SARS2, SART1, SART3, SASH1, SASS6, SAT1, SATB2, SAV1, SAXO1, SAXO2, SAXO5, SAXO6, SAYSD1, SBDS, SBF1, SBF2, SBNO1, SBNO2, SBSN, SC5D, SCAF1, SCAF11,
SCAF4, SCAF8, SCAI, SCAMP1, SCAMP2, SCAMP3, SCAMP4, SCAMP5, SCAND1, SCAND3, SCAP, SCAPER, SCARA3, SCARB1, SCARB2, SCARF2, SCCPDH, SCD, SCFD1, SCFD2, SCG2, SCGB2B2, SCLT1, SCLY, SCMH1,
SCML1, SCML2, SCN1B, SCN3A, SCN3B, SCN5A, SCN8A, SCN9A, SCNM1, SCNN1A, SCNN1D, SCNN1G, SCO1, SCO2, SCOC, SCP2, SCPEP1, SCRIB, SCRN1, SCRN2, SCRN3, SCX, SCYGR1, SCYL1, SCYL2,
SCYL3, SDAD1, SDC1, SDC2, SDC3, SDC4, SDCBP, SDCBP2, SDCCAG8, SDE2, SDF2, SDF2L1, SDF4, SDHA, SDHAF1, SDHAF2, SDHAF3, SDHAF4, SDHB, SDHC, SDHD, SDK1, SDK2, SDR39U1, SDR42E1,
SDSL, SEC11A, SEC11C, SEC13, SEC14L1, SEC14L2, SEC14L5, SEC16A, SEC16B, SEC22A, SEC22B, SEC22C, SEC23A, SEC23B, SEC23IP, SEC24A, SEC24B, SEC24C, SEC24D, SEC31A, SEC31B, SEC61A1, SEC61A2, SEC61B, SEC61G,
SEC62, SEC63, SECISBP2, SECISBP2L, SEH1L, SEL1L, SEL1L2, SELENOF, SELENOH, SELENOI, SELENOK, SELENOM, SELENOO, SELENOS, SELENOT, SELENOW, SEM1, SEMA3A, SEMA3B, SEMA3C, SEMA3D, SEMA3F, SEMA4B, SEMA4C, SEMA4D,
SEMA4F, SEMA5A, SEMA6A, SEMA6B, SEMA6C, SENP1, SENP2, SENP3, SENP3-EIF4A1, SENP5, SENP6, SENP7, SENP8, SEPHS1, SEPHS2, SEPSECS, SEPTIN1, SEPTIN10, SEPTIN11, SEPTIN2, SEPTIN3, SEPTIN5, SEPTIN7, SEPTIN9, SERAC1,
SERBP1, SERF2, SERGEF, SERINC1, SERINC3, SERINC4, SERINC5, SERP1, SERPINA1, SERPINB1, SERPINB8, SERPINE1, SERPINE2, SERPINH1, SERPINI1, SERTAD1, SERTAD2, SERTAD3, SESN1, SESN2, SET, SETD1A, SETD1B, SETD2, SETD3,
SETD4, SETD5, SETD6, SETD7, SETD9, SETDB1, SETDB2, SETMAR, SETX, SEZ6L2, SF1, SF3A1, SF3A2, SF3A3, SF3B1, SF3B2, SF3B3, SF3B4, SF3B5, SF3B6, SFI1, SFMBT1, SFPQ, SFR1, SFRP1,
SFSWAP, SFT2D1, SFT2D2, SFT2D3, SFXN1, SFXN2, SFXN4, SFXN5, SGCB, SGCE, SGF29, SGK1, SGK2, SGK3, SGMS1, SGMS2, SGO1, SGO2, SGPL1, SGPP1, SGSM1, SGSM2, SGSM3, SGTA, SGTB,
SH2B1, SH2B2, SH2B3, SH2D2A, SH2D4B, SH2D5, SH2D6, SH2D7, SH3BGR, SH3BGRL, SH3BGRL3, SH3BP1, SH3BP2, SH3BP4, SH3BP5, SH3BP5L, SH3D19, SH3GL1, SH3GL2, SH3GLB1, SH3GLB2, SH3KBP1, SH3PXD2A, SH3PXD2B, SH3RF1,
SH3RF2, SH3RF3, SH3TC1, SH3TC2, SH3YL1, SHANK2, SHARPIN, SHB, SHC1, SHC4, SHCBP1, SHCBP1L, SHE, SHF, SHFL, SHISA4, SHISA5, SHKBP1, SHLD1, SHLD2, SHLD3, SHMT1, SHMT2, SHOC2, SHOX2,
SHPK, SHPRH, SHQ1, SHROOM1, SIAE, SIAH1, SIAH2, SIDT2, SIGLEC1, SIGMAR1, SIK2, SIK3, SIKE1, SIL1, SIM1, SIN3A, SIN3B, SINHCAF, SIPA1, SIPA1L1, SIPA1L3, SIRAL1, SIRAL2, SIRPA, SIRT1,
SIRT2, SIRT3, SIRT4, SIRT5, SIRT6, SIRT7, SIVA1, SIX1, SIX2, SIX4, SIX5, SKA1, SKA2, SKA3, SKAP2, SKI, SKIC2, SKIC3, SKIC8, SKIDA1, SKIL, SKP1, SKP2, SLAIN1, SLAIN2,
SLBP, SLC10A3, SLC10A7, SLC11A2, SLC12A1, SLC12A2, SLC12A6, SLC12A8, SLC12A9, SLC13A3, SLC15A4, SLC16A1, SLC16A11, SLC16A13, SLC16A2, SLC16A5, SLC16A6, SLC17A5, SLC17A7, SLC17A9, SLC18B1, SLC19A1, SLC19A2, SLC1A3, SLC1A4,
SLC1A5, SLC20A1, SLC20A2, SLC22A11, SLC22A15, SLC22A2, SLC22A31, SLC22A4, SLC22A5, SLC23A2, SLC24A1, SLC25A10, SLC25A11, SLC25A12, SLC25A13, SLC25A14, SLC25A15, SLC25A16, SLC25A17, SLC25A19, SLC25A20, SLC25A21, SLC25A22, SLC25A23, SLC25A24
